Organism: Rattus norvegicus
Source: Rat Genome Database, Mammalian Phenotype annotations

Genes whose perturbation gives this phenotype (4):
- Insr (insulin receptor): PMID:19017805
- Lepr (leptin receptor): PMID:10901178
- Mc4r (melanocortin 4 receptor): PMID:24400148; PMID:21527895
- Sod3 (superoxide dismutase 3): PMID:31972339

Further genes annotated to more specific terms (7):
- Bdnf (brain-derived neurotrophic factor)
- Chrna5 (cholinergic receptor nicotinic alpha 5 subunit)
- Crhr1 (corticotropin releasing hormone receptor 1)
- Ctns (cystinosin, lysosomal cystine transporter)
- Drd2 (dopamine receptor D2)
- Npy (neuropeptide Y)
- Npy2r (neuropeptide Y receptor Y2)

Phenotype: increased fluid intake
increase in the total amount of fluid taken in over time when compared to the normal state
Identifier: MP:0011941
Parent terms: is a abnormal fluid intake
Child terms with annotated genes: polydipsia (1); increased alcohol consumption (6)
